# autophagy of mitochondrion

Organism: Mus musculus
Source: miEAA, miRPathDB GO Biological process mature

microRNAs (1):
- mmu-miR-16-5p
